Organism: Sus scrofa
Source: Gene Ontology annotations
Aspect: biological process
Evidence codes: IBA biological aspect of ancestor; IEA electronic annotation

Genes annotated directly (3):
- DBNL (drebrin like): involved in, IEA
- FARP2 (FERM, ARH/RhoGEF and pleckstrin domain protein 2): involved in, IEA
- BIN2 (bridging integrator 2): involved in, IBA; IEA

GO term: podosome assembly
The aggregation, arrangement and bonding together of a set of components to form a podosome, an actin-rich adhesion structure characterized by formation upon cell substrate contact and localization at the substrate-attached part of the cell.
Identifier: GO:0071800
Parent terms: is a protein-containing complex assembly; is a plasma membrane bounded cell projection assembly
